Set: Myoclonic Encephalopathy
Species: Homo sapiens
Database: Enrichr library DisGeNET
Set type: genes associated with a disease
Resource: https://www.disgenet.org

Genes (10):
- CDKL5 (cyclin dependent kinase like 5)
- CHD2 (chromodomain helicase DNA binding protein 2)
- PMP22 (peripheral myelin protein 22)
- POMC (proopiomelanocortin)
- RAPGEF2 (Rap guanine nucleotide exchange factor 2)
- SAMD12 (sterile alpha motif domain containing 12)
- SCN1A (sodium voltage-gated channel alpha subunit 1)
- SCN9A (sodium voltage-gated channel alpha subunit 9)
- STXBP1 (syntaxin binding protein 1)
- TNRC6A (trinucleotide repeat containing adaptor 6A)
